# hsa-miR-4766-3p

Organism: Homo sapiens
Source: Harmonizome dataset TargetScan Predicted Nonconserved microRNA Targets
Set type: microRNA
Association: target gene-microRNA associations predicted using nonconserved miRNA seed sequences
Measurement: association by computational motif search

Genes (334):
GCG, TRIM16, COX15, MCMDC2, FSIP1, ADAM28, MAPK9, PPP2R2A, IL17RB, ZNF407, ZFAND1, CPD, B3GALT2, FNDC1, LRRC40, SLC16A4, TAF9, ZNF2, RAD1, MED4, SLC7A13, PITPNB, ERAP1, CYP2U1, UPF3A,
KRT6A, CALCA, ZNF425, ANKLE2, PCDHA9, FAM177B, GPR4, CCL2, TMEM144, DNHD1, TRIM16L, ELP4, RAB6C, SERPINB5, GPR37, DIP2C, RTP4, NR2F2, DCN, MRPS30, PDP1, RPAP3, SCOC, SEC23B, ABCE1,
DDOST, TTPA, EXD1, PON2, WSB1, ELK4, UTY, ENOPH1, IL1RAP, GJC1, ARHGAP12, VDAC1, DNAJA4, DKK2, PHLDB2, EXOC8, YIPF5, CCDC190, JRK, FZD4, TAF4, ARHGAP20, DENND4A, NAV3, ZNF470,
DUSP19, HNRNPA1L2, IGF2BP3, PDS5B, MEX3C, LGSN, PPIP5K2, LAMA1, MYOF, KIAA1210, PPM1L, FCRL1, C15orf40, TRIM38, RIMKLB, ZBTB38, IL2RA, TRIM37, DUXA, DDX42, CLDN8, UGT2A3, WDR3, CXCL6, HIGD1A,
TNFSF4, SMCO1, DNAJC28, PRPS1, KCNS1, PSMD7, UGT8, KDM4D, NEK1, CD55, SLCO3A1, CYB5A, ORC3, ABCA8, ZIC4, MARCKS, SLC20A1, PDSS2, SLITRK2, DST, PLEKHA5, PHF20L1, TRIM6-TRIM34, BRAF, POPDC3,
SLC1A1, DCTN4, TRIM34, STEAP2, NRG1, TMEM184C, ACTR6, ZNF441, KCTD16, HESX1, C9orf72, OR9Q1, EEF1E1, PKP1, RBFOX1, AGO4, TRIM43B, TLCD2, C8orf76, LARP1B, TRIM43, TMEM158, MAGEB16, CNN3, ASPH,
CLDN16, VXN, SLC36A4, MTRF1L, CDKN1B, NEB, TASOR, YLPM1, DHFR, CHP1, MPIG6B, GRIA4, TMEM94, MORC3, ZHX1, COL11A1, B4GALT1, DENND10, TIPRL, TCEAL9, ZNF287, SERPINA9, UBE2E2, GTF2H1, IQGAP1,
KRT6B, ARID4A, ATP5MG, TMEM38B, SEMA3E, TBCCD1, RNF125, INTU, RPP25L, OTOGL, BTBD1, TMIGD1, CEP55, RNF144B, CFAP418, MTERF1, TDRKH, LMNTD1, VIP, PRKD3, PI4K2B, NALF1, SLC35A3, SLC30A6, MATN3,
ADGRL4, SRP72, MGAT2, PRMT2, CLOCK, ANKRD46, TMEM74, CNGB3, CTSS, CTNND1, ZNF804A, NDNF, VPS26C, PHIP, BEND2, TMEM39A, PIGH, TGIF1, PPIL4, PCDHB14, SLC6A12, MKRN2, CDK15, LGR4, ADH5,
SYT14, TLK1, CMPK1, SLC8A1, HSPA4L, TIMM9, GPATCH11, SMAGP, GPRIN3, PKD2, VAX1, SLC17A5, RSPO2, DMRT1, RNF144A, PRB4, PPP2CA, PICALM, TCF24, ZNF420, TMOD3, MEOX2, FAM13C, THAP1, BHMT,
BEST2, TLR8, TMC5, RANBP3L, DNAJC5B, ZNF200, CLHC1, TMCC3, ZBTB26, CAMTA1, HBS1L, ZPLD1, TSPAN7, FN1, TBC1D24, ETV3L, RNF128, NHLH1, COMMD6, MARCHF5, AK3, EHF, DSE, ZNF117, NEGR1,
AGA, IL18R1, TNFRSF19, CIP2A, CDHR3, SLC22A3, PLAG1, PPA1, CTNNAL1, ZNF451, MCC, TP53TG3, IL6ST, GHITM, CCNL1, ACTR2, AP5M1, UTRN, MLF1, FAM81A, ZNF830, EMB, DENND1B, HTR5A, CALR3,
SRP14, RNF111, ASAP1, GCNA, PALLD, ANKIB1, TRAM1, BHLHE40, PDE6C, CLGN, ZNF546, DNAI4, TP53TG3B, ADNP2, PABPC4L, TMTC1, POLR3B, PRKAR2A, TRIP4, ST6GAL1, RPS27L, NAIP, HERPUD1, TPM3, UQCC6,
ZNF536, RAB6D, RAPGEF6, SERPINB2, KERA, PKP4, ANKRD44, RECQL, VEGFA

Link: http://www.targetscan.org/cgi-bin/targetscan/vert_70/targetscan.cgi?mirg=hsa-miR-4766-3p
